Organism: Homo sapiens
Source: miEAA, miRTarBase mature

microRNAs (1):
hsa-miR-26b-5p

microRNA set: RPGRIP1
